FGFR4 (fibroblast growth factor receptor 4)
Homo sapiens, KEA3, Cheng.KSIN library

Content: kinase-substrate interactions compiled by Cheng and colleagues

Substrates (33):
- MAPK12 (mitogen-activated protein kinase 12)
- CAMKK1 (calcium/calmodulin dependent protein kinase kinase 1)
- HES1 (hes family bHLH transcription factor 1)
- ARID3A (AT-rich interaction domain 3A)
- CARHSP1 (calcium regulated heat stable protein 1)
- NFATC4 (nuclear factor of activated T cells 4)
- CSRP3 (cysteine and glycine rich protein 3)
- MBNL3 (muscleblind like splicing regulator 3)
- KLHL25 (kelch like family member 25)
- SOX10 (SRY-box transcription factor 10)
- MAPK1 (mitogen-activated protein kinase 1)
- MAP4K5 (mitogen-activated protein kinase kinase kinase kinase 5)
- CSNK1G2 (casein kinase 1 gamma 2)
- RELA (RELA proto-oncogene, NF-kB subunit)
- DCP1A (decapping mRNA 1A)
- SRXN1 (sulfiredoxin 1)
- CTTN (cortactin)
- PHAX (phosphorylated adaptor for RNA export)
- RAP1A (RAP1A, member of RAS oncogene family)
- UHMK1 (U2AF homology motif kinase 1)
- HCLS1 (hematopoietic cell-specific Lyn substrate 1)
- MDFI (MyoD family inhibitor)
- RIPK3 (receptor interacting serine/threonine kinase 3)
- ASAP3 (ArfGAP with SH3 domain, ankyrin repeat and PH domain 3)
- NMI (N-myc and STAT interactor)
- COPS6 (COP9 signalosome subunit 6)
- WT1 (WT1 transcription factor)
- ZYX (zyxin)
- MAPK8 (mitogen-activated protein kinase 8)
- RET (ret proto-oncogene)
- GNA12 (G protein subunit alpha 12)
- PPP1R13L (protein phosphatase 1 regulatory subunit 13 like)
- BMX (BMX non-receptor tyrosine kinase)
